# Ebstein-Bezieau neurodevelopmental syndrome

Organism: Drosophila melanogaster
Source: Alliance of Genome Resources disease annotations
Evidence codes: IEA electronic annotation

A autosomal dominant intellectual developmental disorder characterized by neurodevelopmental delay, intellectual disability, and varying congenital malformations, most commonly skeletal and cardiac, that has material basis in heterozygous mutation in the PSMC3 gene on chromosome 11p13.

Associated genes (1):
- Rpt5 (Regulatory particle triple-A ATPase 5): implicated via orthology, IEA based on PSMC3 (Hsa)

Identifier: DOID:0070693
Parent terms: is a autosomal dominant intellectual developmental disorder
